GO term: Hsp70 protein binding
Species: Macaca mulatta
Database: Gene Ontology annotations
Description: Binding to a Hsp70 protein, heat shock proteins around 70kDa in size.
Identifier: GO:0030544
Parent terms: is a heat shock protein binding; is a protein-folding chaperone binding
Aspect: molecular function
Evidence codes: IBA biological aspect of ancestor; IEA electronic annotation; ISS sequence or structural similarity

Genes annotated directly (3):
- CYP1A1 (cytochrome P450 family 1 subfamily A member 1): enables, ISS
- LOC678688 (cytochrome P450 family 2 subfamily E member 1): enables, ISS
- SACS (sacsin molecular chaperone): enables, IEA; IBA

Genes annotated directly: enables, IEA (26):
SNCA, FICD, PGLYRP1, NOD2, CYP2E1, MVD, DNAJA2, DNAJB7, PPEF2, NUP62, GPR37, DNAJB6, A0A5F7ZNA4, DNAJC10, DNLZ, CDK1, PRKN, RPS3, SPN, BAG6, DNAJB9, TSC1, DNAJA4, ERN1, DNAJA1,
CITED1

Genes annotated directly: enables, IBA; IEA (8):
- DNAJB1 (DnaJ heat shock protein family (Hsp40) member B1)
- DNAJB12 (DnaJ heat shock protein family (Hsp40) member B12)
- DNAJB14 (DnaJ heat shock protein family (Hsp40) member B14)
- DNAJB2 (DnaJ heat shock protein family (Hsp40) member B2)
- DNAJC2 (DnaJ heat shock protein family (Hsp40) member C2)
- HIKESHI (heat shock protein nuclear import factor hikeshi)
- PACRG (parkin coregulated)
- RNF207 (ring finger protein 207)

Genes annotated directly: enables, IBA (4):
A0A1D5R137, DNAJC18, ST13, TTC4
